Relations of Homo sapiens WDR49 in curated interaction databases, through Pathway Commons

WDR49 interacts with ARHGAP17 (IntAct/BioGRID) [PMID 28514442, 33961781]; HMGN2 (IntAct/BioGRID) [PMID 30021884]; L3MBTL1 (BioGRID) [PMID 33961781].